microRNA set: BLNK
Species: Homo sapiens
Database: miEAA, miRTarBase mature

microRNAs (1):
hsa-miR-26b-5p
